Satb1
Mus musculus, miEAA, miRTarBase mature

microRNAs (3):
mmu-miR-1192 mmu-miR-495-3p mmu-miR-692
